PMC9552803-Data Sheet 2.XLSX-down-regulated-Modules
Homo sapiens, Enrichr library Rummagene signatures

Study: PMC9552803
Set type: gene sets mined from supplementary tables of open-access papers
Resource: https://rummagene.com/

Labelled down (36):
- BLMH (bleomycin hydrolase)
- H1-6 (H1.6 linker histone, cluster member)
- IKZF2 (IKAROS family zinc finger 2)
- DNAJC28 (DnaJ heat shock protein family (Hsp40) member C28)
- MECOM (MDS1 and EVI1 complex locus)
- R3HDM1 (R3H domain containing 1)
- NTAN1 (N-terminal asparagine amidase)
- MORN5 (MORN repeat containing 5)
- ANO6 (anoctamin 6)
- DICER1 (dicer 1, ribonuclease III)
- COX8A (cytochrome c oxidase subunit 8A)
- BTG2 (BTG anti-proliferation factor 2)
- CISH (cytokine inducible SH2 containing protein)
- SLC18B1 (solute carrier family 18 member B1)
- ALG9 (ALG9 alpha-1,2-mannosyltransferase)
- AOC2 (amine oxidase copper containing 2)
- PA2G4 (proliferation-associated 2G4)
- NOP10 (NOP10 ribonucleoprotein)
- PIP4P2 (phosphatidylinositol-4,5-bisphosphate 4-phosphatase 2)
- CDC45 (cell division cycle 45)
- CFAP263 (cilia and flagella associated protein 263)
- MAP7D3 (MAP7 domain containing 3)
- ADGRL2 (adhesion G protein-coupled receptor L2)
- MRTO4 (MRT4 homolog, ribosome maturation factor)
- PRDM11 (PR/SET domain 11)
- CSTA (cystatin A)
- KLF8 (KLF transcription factor 8)
- IL15RA (interleukin 15 receptor subunit alpha)
- FNBP1L (formin binding protein 1 like)
- GLOD4 (glyoxalase domain containing 4)
- LATS1 (large tumor suppressor kinase 1)
- MAP4K5 (mitogen-activated protein kinase kinase kinase kinase 5)
- TMEM245 (transmembrane protein 245)
- PELI1 (pellino E3 ubiquitin protein ligase 1)
- EPHB4 (EPH receptor B4)
- AIDA (axin interactor, dorsalization associated)
